Organism: Homo sapiens
Source: Rat Genome Database disease ontology annotations
Evidence codes: EXP inferred from experiment; IDA direct assay; IEP expression pattern

Genes annotated directly (4):
- CXCR4 (C-X-C motif chemokine receptor 4): disease progression, IEP PMID:28772134
- BAP1 (BRCA1 associated deubiquitinase 1): EXP from CTD PMID:25231345
- CDH1 (cadherin 1): IDA PMID:15999364
- DNMT1 (DNA methyltransferase 1): disease progression, IEP PMID:15999364

Disease: mucoepidermoid carcinoma
A carcinoma that is characterized by the presence of cuboidal mucous cells, goblet-like mucous cells, squamoid cells, cystic changes, and a fibrotic stromal formation.
Identifier: DOID:4531
Synonyms: MEC; mucoepidermoid carcinomas
Parent terms: is a carcinoma; is a Mucoepidermoid Tumor
